# Abnormality of the male genitalia

Organism: Homo sapiens
Source: Human Phenotype Ontology gene annotations
Further genes annotated only to more specific terms: 1218

Abnormality of the male genital system.

Genes with this phenotype in their diseases (2):
- ATRX (ATRX chromatin remodeler): X-linked alpha-thalassemia-intellectual disability syndrome (ORPHA:847, very frequent)
- PEX19 (peroxisomal biogenesis factor 19): peroxisome biogenesis disorder 12A (Zellweger) (OMIM:614886)

Identifier: HP:0010461
Synonyms: Abnormal male genitals
Parent terms: is a Abnormal reproductive system morphology
Child terms with annotated genes: Abnormal male internal genitalia morphology (95); Abnormal male external genitalia morphology (1169)
